Organism: Homo sapiens
Source: GenCC gene-disease validity submissions

Genes (1):
- MLH3 (mutL homolog 3): limited (autosomal recessive, ClinGen) PMID:11292842 PMID:16322221

Disease: intestinal polyposis syndrome
Identifier: MONDO:0015185
